Organism: Homo sapiens
Source: Harmonizome dataset GO Biological Process Annotations 2023
Set type: biological process
Association: gene-biological process associations from curated gene annotations
Measurement: association by literature curation

Genes (63):
- METTL2B (methyltransferase 2B, tRNA N3-cytidine)
- SNRPE (small nuclear ribonucleoprotein polypeptide E)
- TRMT112 (tRNA methyltransferase activator subunit 11-2)
- RBM15 (RNA binding motif protein 15)
- TRMT13 (tRNA methyltransferase 13)
- METTL5 (methyltransferase 5, N6-adenosine)
- GTPBP3 (GTP binding protein 3, mitochondrial)
- TRMT61B (tRNA methyltransferase 61B)
- THUMPD3 (THUMP domain 3 tRNA guanosine methyltransferase)
- HENMT1 (HEN methyltransferase 1)
- METTL8 (methyltransferase 8, tRNA N3-cytidine)
- TRDMT1 (tRNA aspartic acid methyltransferase 1)
- CMTR1 (cap methyltransferase 1)
- NSUN2 (NOP2/Sun RNA methyltransferase 2)
- METTL14 (methyltransferase 14, N6-adenosine-methyltransferase non-catalytic subunit)
- THUMPD2 (THUMP domain 2 tRNA and snRNA guanosine methyltransferase)
- VIRMA (vir like m6A methyltransferase associated)
- TGS1 (trimethylguanosine synthase 1)
- CBLL1 (Cbl proto-oncogene like 1)
- SNRPD2 (small nuclear ribonucleoprotein D2 polypeptide)
- METTL3 (methyltransferase 3, N6-adenosine-methyltransferase complex catalytic subunit)
- TRMO (tRNA methyltransferase O)
- THADA (THADA armadillo repeat containing)
- FTSJ1 (FtsJ RNA 2'-O-methyltransferase 1)
- TRMT44 (tRNA methyltransferase 44 homolog)
- RBM15B (RNA binding motif protein 15B)
- ALKBH8 (alkB homolog 8, tRNA methyltransferase)
- TRMT10A (tRNA methyltransferase 10A)
- ZC3H13 (zinc finger CCCH-type containing 13)
- SNRPF (small nuclear ribonucleoprotein polypeptide F)
- SNRPG (small nuclear ribonucleoprotein polypeptide G)
- METTL6 (methyltransferase 6, tRNA N3-cytidine)
- DIMT1 (DIM1 rRNA methyltransferase and ribosome maturation factor)
- MRM2 (mitochondrial rRNA methyltransferase 2)
- FTSJ3 (FtsJ RNA 2'-O-methyltransferase 3)
- WDR6 (WD repeat domain 6)
- METTL1 (methyltransferase 1, tRNA methylguanosine)
- NSUN3 (NOP2/Sun RNA methyltransferase 3)
- TRMT9B (tRNA methyltransferase 9B (putative))
- METTL16 (methyltransferase 16, RNA N6-adenosine)
- METTL4 (methyltransferase 4, N6-adenosine)
- SNRPB (small nuclear ribonucleoprotein polypeptides B and B1)
- FBL (fibrillarin rRNA 2'-O-methyltransferase)
- TFB1M (transcription factor B1, mitochondrial)
- TRMT6 (tRNA methyltransferase 6 non-catalytic subunit)
- TRMT61A (tRNA methyltransferase 61A)
- SNRPD3 (small nuclear ribonucleoprotein D3 polypeptide)
- WTAP (WT1 associated protein)
- TYW3 (tRNA-yW synthesizing protein 3 homolog)
- TRMT10C (tRNA methyltransferase 10C, mitochondrial RNase P subunit)
- PCIF1 (phosphorylated CTD interacting factor 1)
- SNRPD1 (small nuclear ribonucleoprotein D1 polypeptide)
- TYW2 (tRNA wybutosine-synthesizing protein 2)
- FBLL1 (fibrillarin like rRNA 2'-O-methyltransferase 1)
- LCMT2 (leucine carboxyl methyltransferase 2)
- MEPCE (methylphosphate capping enzyme)
- NSUN4 (NOP2/Sun RNA methyltransferase 4)
- TFB2M (transcription factor B2, mitochondrial)
- NSUN6 (NOP2/Sun RNA methyltransferase 6)
- BCDIN3D (BCDIN3 domain containing RNA methyltransferase)
- ZCCHC4 (zinc finger CCHC-type containing 4)
- TARBP1 (tRNA guanosine 2 -O-methyltransferase TARBP1)
- MTO1 (mitochondrial tRNA translation optimization 1)

Gene set: RNA methylation
Posttranscriptional addition of a methyl group to either a nucleotide or 2'-O ribose in a polyribonucleotide. Usually uses S-adenosylmethionine as a cofactor. (Gene Ontology, GO_0001510)
Link: http://amigo.geneontology.org/amigo/term/GO_0001510
